# ATP:ADP antiporter activity

Organism: Danio rerio
Source: Gene Ontology annotations
Aspect: molecular function
Evidence codes: IEA electronic annotation; ISS sequence or structural similarity

Catalysis of the reaction: ATP(out) + ADP(in) = ATP(in) + ADP(out).

Genes annotated directly (3):
- si:dkey-251i10.1 (si:dkey-251i10.1): enables, IEA
- slc25a17l (solute carrier family 25 member 17-like): enables, IEA
- slc25a42 (solute carrier family 25 member 42): enables, ISS

Identifier: GO:0005471
Synonyms: adenine nucleotide translocase; ADP/ATP carrier protein; ADP/ATP translocase; ATP/ADP exchange; ATP/ADP exchanger
Parent terms: is a ATP transmembrane transporter activity; is a ADP transmembrane transporter activity; is a antiporter activity
